Compound: PD120259
Species: Homo sapiens
Database: Probes & Drugs

Targets (7):
- ALDH1A1 (aldehyde dehydrogenase 1 family member A1): biochemical pActivity 4.4
- AMPC: biochemical pActivity 5.5
- HSD17B10 (hydroxysteroid 17-beta dehydrogenase 10): biochemical pActivity 4.4
- KDM4E (lysine demethylase 4E): biochemical pActivity 4.45
- MAPK1 (mitogen-activated protein kinase 1): biochemical pActivity 4.4
- RAB9A (RAB9A, member RAS oncogene family): biochemical pActivity 5.45
- TSHR (thyroid stimulating hormone receptor): biochemical pActivity 4.4
